Secretory cell, Undefined
Homo sapiens, CellMarker 2.0

Cell Ontology: CL:0000151
Papers: A cellular census of human lungs identifies novel cell states in health and in asthma. Nature medicine 2019 (PMID 31209336)
Tissue: Undefined
Condition: normal

Marker genes (1):
- MUC5AC (mucin 5AC, oligomeric mucus/gel-forming): experiment (PMID 31209336)
